Organism: Homo sapiens
Source: KEA3, HIPPIE library
Content: binding partners from HIPPIE

Interacting proteins (194):
AAVS1 ACP3 ACTA1 ACTG1 AIFM1 ALB ALG1 ANKMY2 ANXA2 ATP1A1 ATP5F1A BAG2 BRAF BTK CAD CAPRIN1 CAPZA1 CCDC124 CCDC47 CCT2 CCT3 CCT4 CCT5 CCT6A CCT7
CCT8 CDC37 CDC45 CDC5L CFL1 CLNS1A COASY DDB1 DDX1 DDX17 DDX3X DDX5 DDX6 DHX9 DNAJA1 DNAJA2 DNAJB1 DNAJC7 EEF1A1 EEF1G EEF2K EIF2S2 EIF3B EIF4B EP300
ESR2 EWSR1 FBXO25 FKBP5 FKBP8 FUS G3BP1 GDF5 GTF2I HAT1 HNRNPA1 HNRNPA2B1 HNRNPK HNRNPM HNRNPU HSP90AA1 HSP90AB1 HSPA4L HSPA5 HSPA6 HSPA8 HSPA9 HSPD1 HSPH1 IGF2BP1
IKBKG IPO5 IPO7 IQGAP1 JUN KAT2B KIF2A KIF5B KRT1 KRT10 KRT13 KRT14 KRT16 KRT2 KRT5 KRT6A KRT9 LRPPRC LRRC15 LRRK2 LTV1 LYN LYZ MAGED1 MAGED2
MAPK8IP2 MCM3 MOV10 MRPS22 MSH6 MYO1C NEDD4L NME3 NONO NPM1 NPY4R NUCLEOLIN NUDC NXF1 PCBP1 PCMT1 PCNA PDCD4 PDPK1 PHGDH POLDIP3 PPM1G PPP2CA PPP2CB PPP2R1A
PPP2R2A PPP6R1 PPP6R3 PRDX1 PRKCE PRMT1 PRSS3 PSMC1 PSMC2 PSMC3 PSMD3 PSPC1 PTGES3 RBBP7 RPL13 RPL14 RPL17 RPL19 RPL22L1 RPL23A RPL24 RPL26 RPL8 RPN1 RPS14
RPS19 RPS2 RPS3 RPS3A RPS4X RPS5 RPS6 RPS7 RPS8 RTCB RUVBL2 SERBP1 SFPQ SHROOM3 SLC25A5 SLC3A2 SNRPB SNRPE SNW1 SRC SRPK1 SSR1 STRBP STUB1 SUGT1
SYK TAF15 TCP1 TFAM TIMM50 TUBA1B TUBA1C TUBB3 TUBB4B TUBB6 TUFM USP7 USP9X WRNIP1 XRCC5 YBX1 YTHDF2 YWHAH YWHAQ

Kinase: RPS6KB2 (ribosomal protein S6 kinase B2)
